# Abnormal Placental Labyrinth Vasculature Morphology MP:0008803

Organism: Mus musculus
Source: Enrichr library MGI Mammalian Phenotype Level 4 2024
Set type: genes associated with a phenotype
Resource: http://www.informatics.jax.org/

Genes (92):
Map2k1, Exoc3l2, Fbxl12, Fzd5, Ss18, Atp11a, Cdh1, Rbpj, Dlc1, Snx13, Elavl1, Gcm1, Stk11, Setd2, Traf2, Fzr1, H13, Usp22, Hgf, Ubp1, Rgcc, Vhl, Il10, Syde1, Spint1,
Ascl2, Rictor, Tal1, Birc6, Pdgfb, Pdgfrb, Baiap2, Ncoa6, Cited1, Pkd2, Rpgrip1l, Ccn1, Pparg, Llgl2, Ssr3, Cxadr, Colgalt1, Sdc4, Senp1, Lama5, Etv2, Tjp1, Chtop, Med24, ERVFRD-1,
Med1, Apela, Itgb1, Cirsr, Fosl1, Dlx3, Numb, Dlk1, Fbxw8, Cert1, Ube2l3, Ggnbp2, Wnk1, Ubr4, Pnpla6, Socs3, Mapk1, Gjb2, Setd5, Psph, Hoxa13, Itgb8, Mapk7, Hus1, Sav1,
Ddx3x, Slk, Ern1, Myh9, Erg, Mapk14, Palb2, Raf1, Ssr2, Ctbp2, Wasf2, Kifbp, Braf, Ovol2, Rspo3, Fryl, Map3k3
